Organism: Homo sapiens
Source: Enrichr library Rare Diseases GeneRIF ARCHS4 Predictions
Set type: genes associated with a disease
Resource: https://www.ncbi.nlm.nih.gov/gene/about-generif

Genes (200):
FN1 FRMD6 SHC1 FSTL1 MGAT1 LRP10 ISY1-RAB43 TCIRG1 NEK7 CHPF2 MYO9B CYTH1 CKAP4 ZYX TNS3 RCN3 ATP8B1 FKBP10 STAT6 COL5A1 COL1A1 MAP3K3 CD151 ZNF469 COL6A3
ECE1 EMILIN1 EPG5 EVC TPM4 TRIM25 MYL9 CREB3L1 RRAS CD248 IGFBP4 LAMA4 SKI SEC24D CTDSP2 ACTN1 COL6A1 WDR81 TFE3 TAGLN MXRA8 LTBP2 TBC1D2B HLA-A VASP
ATP8B2 EML3 RASA3 PICALM LRP1 NUCB1 KIRREL1 ZDHHC7 TGOLN2 PNPLA6 TRAM2 PALM2AKAP2 IL6ST MYH9 DDR2 TMEM127 AKAP13 IGF2R SDF4 PARVA ETS1 NTN4 FOSL2 PDGFRB ITGB1
PPP1R18 CRIM1 ANXA6 NOTCH2 ANO6 FMNL1 ENG KHNYN NID1 TNFRSF1A LOXL1 MAN2B2 ITGA11 SLC16A3 FLII COL12A1 ADAMTS2 THBS1 INPPL1 CAPN2 PLXND1 ATP2B4 TGFBI SERPINH1 MVP
SBNO2 ABCC1 FURIN COL4A2 JAK1 ADCY7 NLRC5 ARAP1 SEC61A1 MMP14 TRIO EHBP1L1 COL6A2 GAS6 KDM2A GAK DNM2 VASN CFLAR FBN1 COL16A1 HEG1 IL13RA1 ELF4 ARHGAP31
JCAD MICAL2 PLOD1 MYO1C MAPKAPK2 TGFBR2 TEP1 BCL9L IL4R ARHGEF18 SNX18 RAPGEF1 TMBIM1 OSMR ACTN4 WDR1 CAVIN1 KLF13 EHD2 LOX EPAS1 LAMB2 H6PD AHNAK LMNA
SNX33 SEPTIN9 HDAC7 AFAP1 GNS GALNT10 TRAM1 LASP1 ESYT2 PXDN ZDHHC5 SLC12A4 GNAI2 LAMP1 MGAT4B CAST SH3PXD2A CTDSP1 EXT1 POFUT2 NDST1 ADAM9 ANXA11 FLNA MYOF
PXN EFEMP2 NIBAN2 MYLK TIMP2 COL5A2 PACS1 LAMB1 TRAPPC10 MRC2 SUN2 SYDE1 ARHGAP27 TLN1 FNDC3B MSN SNX9 PXDC1 RRBP1 ARHGEF2 ADGRA2 LAMC1 ARHGEF1 MCL1 MMP2

Gene list: Camurati-Engelmann disease
